Set: GOBP_REGULATION_OF_MITOTIC_CELL_CYCLE_PHASE_TRANSITION
Species: Homo sapiens
Database: MSigDB 2026.2.Hs, GO biological process
Description: regulation of mitotic cell cycle phase transition
Exact source: GO:1901990

Members (346):
SPC25, RRM2B, E2F7, BUB1B, RDX, LSM10, RRM1, CDC20, RFPL1, PSME1, CDC14B, PSMB4, ARID1A, DLG1, MARK3, FGF10, HEXIM2, CDC6, TGFB1, RPA2, PLCB1, MIR214, CDKN1A, PSMB5, MIR30C2,
BLM, RBBP8, FAM107A, MIIP, SMARCD3, MRE11, PLK1, MIR362, DYNLL2, APPL1, CCNB1, GEN1, SMARCE1, MYO16, PPP1R9B, ANAPC5, PTPN6, MIR133A1, DTL, RBL2, DPF2, CYP1A1, BABAM1, CENPE, APC,
XRCC3, CDC73, NEK11, PSMA3, ZNF830, NAE1, BRD7, KNTC1, CDC14C, INIP, CDK1, LSM11, MAP3K20, DACT1, DPF1, ZFP36L1, MIR26A1, SMARCA4, DYNC1I1, TFAP4, DYNLL1, ATM, STOX1, RAD21, DLGAP5,
GFI1B, SASS6, PSMB1, FOXN3, BABAM2, DYNLT1, HECW2, NBN, TFDP1, MIR451A, KIF14, DDR2, ZFYVE19, BUB1, MRNIP, RINT1, CHEK1, ADAM17, UBE2E2, CCND1, CDK2AP2, RIOK2, MAD2L2, AURKA, NUF2,
CDCA8, PKD2, SMARCC1, ACVR1, BRCC3, USP44, CDC25B, JADE1, KLF11, ERCC2, PSMA1, RFWD3, MIR16-1, CCNE1, E2F1, PSME2, CCND3, CDK10, MIR515-1, PSMA6, MIR892B, CDK4, AIF1, TFDP3, DYNC1H1,
ARID1B, BRD4, PSMB3, PKD1, ZNF207, CDKN1C, CDC25C, TEX14, CDKN2D, DDX3X, NEK6, MIR133B, CCND2, MIR15B, APPL2, TCF3, PSMA5, MIR372, DPF3, KCNH5, CDKN2B, ZWINT, NABP1, CDK5RAP2, PDIK1L,
CDKN2C, MUC1, MIR29A, EGFR, CHMP4C, MIR520A, PBRM1, BIRC5, INCENP, IER3, EIF4G1, NSMCE2, ETAA1, AMBRA1, PSMA4, DGKZ, BRCA1, CLSPN, RRM2, MIR29B1, CDKN2A, MAD1L1, VPS4B, WAC, BUB3,
MNAT1, DYNLT3, RCC2, MIR638, CDC14A, AVEN, INO80, TAOK2, MAD2L1BP, ZW10, NPM2, ACTL6B, ARID2, MBLAC1, KLHL22, ANKRD17, FZR1, FBXO5, RAD50, CPAP, BARD1, BRSK1, KLHL18, DUSP1, CDK7,
RGCC, CPSF3, BCL7A, KLF4, PLK3, LCMT1, MAD2L1, MIR15A, ANAPC15, MIR19B1, FBXO31, ADAMTS1, PLK5, CDC16, ZWILCH, SMARCD1, PHF10, TTK, SMARCA2, RAB11A, NDC80, RPS27L, CCL2, ERCC3, ABRAXAS1,
SKA3, GPR132, TMEM14B, PRAP1, TOPBP1, MIR520H, SPC24, STK35, CUL3, DCUN1D3, DYNC1LI1, CENPF, IK, RPTOR, DONSON, PRMT2, FHL1, TAOK3, MIR195, ATR, INTS3, PPP2CA, SDE2, TP53, MIR29C,
GPNMB, ACTB, HUS1B, TERT, ZC3H12D, INHBA, PSME3, ID2, PABIR1, GTPBP4, PSMB7, PRKDC, TM4SF5, SMARCB1, SIRT2, BCL7B, MIR137, PKMYT1, PIM1, HUS1, PINX1, CCNH, DYNLRB2, UBE2C, RBL1,
ZFP36L2, MIR193A, MIR519D, RAD17, WEE1, ZNF655, TRIP13, TRIAP1, ANLN, MIR221, CACNB4, TICRR, CCNE2, CDC25A, CDC23, KMT2E, ACTL6A, MTBP, RAD51B, NOP53, TRIM39, PTEN, CHFR, PSMB2, MIR222,
PRP4K, SPDL1, TPR, UBD, PSMB6, VPS4A, MIR208A, XPC, KNL1, CDK5RAP3, STIL, PSMA7, ANAPC11, AKT1, KANK2, DBF4B, DDB1, DYNC1I2, KCNA5, AURKC, PHOX2B, UIMC1, CDC7, ESPL1, TAOK1,
BCL7C, RB1, DYNLRB1, CDK2, DBF4, MIR495, SMARCD2, PSMA2, HASPIN, RAD51C, NABP2, MBTPS1, SKA1, SLFN11, CRLF3, SMARCC2, AURKB, CDKN1B, ANAPC7, PTENP1-AS, ANAPC4
